Organism: Canis lupus familiaris
Source: Gene Ontology annotations
Aspect: biological process
Evidence codes: IBA biological aspect of ancestor; IEA electronic annotation

Genes annotated directly (4):
- CD86 (CD86 molecule): involved in, IEA
- LAX1: involved in, IBA; IEA
- SLAMF1: involved in, IEA
- SLC39A6 (solute carrier family 39 member 6): involved in, IEA

Further genes annotated to more specific terms (179):
A0A8I3Q4C9, PBX1, USP44, CORO1A, CD74, CD40, RHOH, LAT2, BTK, AIRE, LRRC8A, KAT7, CDH26, FOXP3, IFNA5, CEBPG, F2RL1, CD3E, PLXNA1, EXOSC6, SPI1, TMEM98, NOTCH2, HSH2D, CLEC2B,
BANK1, CD22, DOCK10, SMC2, GPS2, LFNG, CD79A, CD244, CD40LG, TOP2B, PRF1, RELB, TOX, EOMES, CD4, JAG2, YY1, DOCK11, TREML2, FLT3, ATF2, RAB29, CTSV, TGFB1, MTOR,
CD2, LMBR1L, IRF2BP2, THEMIS, PTK2B, LY6D, IKZF3, O97945, FOXN1, CD79B, CD180, CCL19, RSAD2, ATP11C, CD6, SOS1, CCL21, SLAMF9, SH2D2A, BAG6, BATF, ZAP70, LY9, ATM, ZBTB46,
TNFSF8, SANBR, TNFSF18, NFKBIZ, INS, TRAF3IP2, NLRC3, DCAF12, CD70, KLRK1, VAV1, FNIP1, CD27, IKZF1, FCER1G, ZBTB7A, MALT1, LOC119876809, RAG1, STXBP2, ITK, AXL, PRKCB, ZBTB7B, CD3G,
CHD7, KIT, CRTAM, SNAP23, PTPRC, CD8A, STOML2, AP3B1, ENTPD7, SLC39A7, MEN1, STAT4, FADD, EBI3, HSPD1, CD28, GATA3, A0A8I3P6P0, CTPS1, NCK1, STX11, HELLS, GJA1, ZFP36L1, HMGB1,
CUL4A, GLI3, PDP2, TPD52, SCART1, TREM2, SH2D1A, LEPR, ITGAL, ANXA1, NOC4L, P81255, ADGRG3, ICOS, SLAMF7, TBX21, RASGRP1, DLL4, ICAM3, ASCL2, IL12B, LOC100683567, LOC100686162, TRAF2, NCR3,
KMT2A, SLA2, ST3GAL1, C3, CD19, IL21, CD84, CCR7, CD3D, LEP, FLT3LG, PIK3CD, EPHB2, RAG2, SEMA6D, SOX4, LOC100683045, ADA, IL6, PRR7, LCK, GPR183, SEMA4A, LOC611406, C17orf99,
PECAM1, CXCR5, GAPT, PLCG2

GO term: lymphocyte activation
A change in morphology and behavior of a lymphocyte resulting from exposure to a specific antigen, mitogen, cytokine, chemokine, cellular ligand, or soluble factor.
Identifier: GO:0046649
Parent terms: is a leukocyte activation
Child terms with annotated genes: establishment of lymphocyte polarity (4); immunological synapse formation (2); lymphocyte activation involved in immune response (53); lymphocyte differentiation (101); natural killer cell activation (25); T cell activation (123); B cell activation (67); lymphocyte proliferation (18)
